Organism: Homo sapiens
Source: Gene Ontology annotations
Aspect: biological process
Evidence codes: IDA direct assay; IEA electronic annotation

Genes annotated directly (1):
- SLC35D1 (solute carrier family 35 member D1): involved in, IDA PMID:31423530

Genes annotated directly: involved in, IEA (5):
SLC35A1 SLC35A2 SLC35A3 SLC35A4 SLC35A5

Further genes annotated to more specific terms (7):
- SLC35D3 (solute carrier family 35 member D3)
- SLC35B4 (solute carrier family 35 member B4)
- SLC35B1 (solute carrier family 35 member B1)
- SLC35G3 (solute carrier family 35 member G3)
- SLC35D4 (solute carrier family 35 member D4)
- SLC35H1 (solute carrier family 35 member H1)
- SLC35D2 (solute carrier family 35 member D2)

GO term: pyrimidine nucleotide-sugar transmembrane transport
The process in which a pyrimidine nucleotide-sugar is transported across a membrane. Pyrimidine nucleotide-sugars are pyrimidine nucleotides in glycosidic linkage with a monosaccharide or monosaccharide derivative.
Identifier: GO:0090481
Synonyms: pyrimidine nucleotide-sugar membrane transport
Parent terms: is a nucleotide-sugar transmembrane transport
Child terms with annotated genes: CMP-N-acetylneuraminate transmembrane transport (1); UDP-glucose transmembrane transport (3); UDP-glucuronate transmembrane transport (2); UDP-N-acetylgalactosamine transmembrane transport (2); UDP-xylose transmembrane transport (1); UDP-galactose transmembrane transport (3); UDP-N-acetylglucosamine transmembrane transport (6)
